ZNF846 (zinc finger protein 846)
Homo sapiens, ChEA3 tissue library, heart

Content: genes co-expressed with the factor in samples of this tissue

Co-expressed genes (300):
P2RX4 PIWIL4 GDPD1 SCGB2B2 RBAK-RBAKDN CCDC158 PTPN7 NSMCE2 PPP1R36 COP1 ZFP69 ZNF670 EHF DNAAF11 ZNF461 WASHC3 LRRC34 RNASEH2B TSLIG2 CCDC62 ARPC4-TTLL3 INMT-MINDY4 IFT54 ZNF225 AGMO
FCRL1 TRAPPC13 ZNF18 TTC21A BTBD8 LYG1 EAF2 PFN4 RAD51C ZNF879 ZFP91-CNTF AC008074.1 ZIM2 KIF25 DNAJC24 CTD-2027I19.2 EXOC3L4 CHURC1-FNTB ZFP1 AC002985.3 PRRG2 MCF2 NUDT6 INTS8 CRTAM
EFHB CFAP161 SKAP1 AQP7P3 IGLV8-61 RP5-874C20.8 TSEN2P1 ELP3 ALKAL2 RP1-101G11.2 NOX3 TSNAXIP1 S100A2 ORC3 C10orf95 CCDC47 AMN1 PRIMPOL FBXO16 ZNF2 RP11-1012A1.4 CATSPER3 CEP19 PACRGL LARP7
IGHV5-51 RBM34 CTD-2192J16.17 ZNF221 WDR49 DPH5 VWA3A CNTN2 SLC15A1 ENTPD3 PMF1-BGLAP ZHX1-C8orf76 ZSCAN20 NPM2 KRABD4 ASB9 FAM204A GTPBP10 ZNF559-ZNF177 RP11-793H13.10 TSKS CAPN14 KIF19 CEACAM21 KLHL27
ZNF234 ZMYND15 EML6 ZNF222 CMSS1 NSUN6 THSD7B NFKB1 PNPLA4 LY86 FAM149A LHX9 ZNF530 AC084219.2 PSME1 RAD17 PARP6 DZANK1 FAM13C ZNF569 MIER1 ZNF45 KRABD1 ZNF622 UPF2
ZNF34 IFT74 ANKRD44 SLC4A1AP CSDE1 MPL ATOX1 ZNF182 INTS9 MBD2 TTC13 ASIC4 TDRKH MACROD2 CES1P1 RUNDC3B IL36R ZNF143 CYP7B1 CD247 FRRS1 PLA2G12B TTC16 TCEANC BIVM-ERCC5
PPP1R21 C8G ELL3 MRPS22 ENOX1 HCST NEK5 FAM81B LRRC27 SLC25A3 PAK3 CD3E ZNF135 TXNRD3 SLC6A12 MUSK COG2 CHURC1 DCAF6 COX7A1 THUMPD2 ASB14 SGK2 ZNF285 FSAF1
ABCB9 CCDC181 C1orf54 FOXP2 DMC1 TRNAU1AP PEX3 DPEP2 ZNF573 AIMP1 CHM NEK11 USP48 ANKDD1A MTM1 IL15 GTF3C3 DCLRE1C WDR70 DENND6A ACAD11 GLMN PEX11G TOR1AIP1 ZCWPW1
STRN3 PLS1 ZNF223 TSPAN1 ETFDH TTC12 CDC27 ZNF420 ZNF235 MTMR14 TREM2 B3GALNT2 TDRD7 TBC1D10C IMPACT CBLL1 LIPT2 HEATR5B ADAMTS7P1 PIP4P2 KLHDC1 COX7A2 MCM9 UBR2 BEND7
ANGPTL5 DSG1 CRYZ UCP1 PTCD3 AOAH MLH1 HIBCH TANK SLC10A7 TIAL1 DTX2P1 RMP64 TMEM87A SHLD1 TMEM63C PUS10 POT1 RNF130 RPGRIP1 CALCR UTP15 ALOX15B GLT1D1 ENPP5
ZFAND4 CTD-2583A14.10 AURKC SPEF2 SLC9A5 LILRB4 CA9 CNOT10 TDRD1 UMAD1 FAM13B NPY5R PCDH19 RP11-468E2.4 ABRAXAS1 MORN1 WSCD2 HDAC8 RABEP1 MAP9 STX18 STX17 GDAP1 MYRFL ZNF233
FLT3LG EIF1 SLC35G1 RAP1A PARD6A MST1R LRIF1 ZFP82 ZNF250 CDKN3 ZNF343 DENND6B CACNA1E ZNF346 ADGRE2 ZNF782 RIOK2 KIN EML1 ALKBH8 PARP11 MAT2B NSL1 NDUFV2 LRP5L
